# Oxidative Stress(Mus musculus)

Organism: Mus musculus (genes given as human orthologs)
Source: Harmonizome dataset WikiPathways Pathways 2014
Set type: pathway

Genes (22):
CYBA, FOS, GSR, NFKB1, JUNB, MAOA, MGST1, NQO1, NFIX, CAT, MAPK10, CYP1A1, GABPB1, SP1, TXN2, SOD1, SOD2, MAPK14, UGT1A1, GCLC, HMOX1, SOD3

Link: http://www.wikipathways.org/instance/WP412_r69190
